Set: GOBP_MHC_CLASS_I_BIOSYNTHETIC_PROCESS
Species: Homo sapiens
Database: MSigDB 2026.2.Hs, GO biological process
Description: MHC class I biosynthetic process
Exact source: GO:0045341

Members (7):
NLRC5 HSPH1 CIITA IFNB1 NLRP12 TAF7 IFNL1
